NEUROD6 (Homo sapiens): relations recorded in MSigDB transcription factor motif sets

NEUROD6 has its expression controlled by ALX1; ATF1; ATF2; ATF3; CREB1; CUX1; E4F1; FOXF2; FOXL1; FOXO4; GATA1; GATA3; GTF2A1; GTF2A2; HAND1; HLF; JUN; LEF1; LHX3; MAFG; MAX; MECOM; MSX1; MYB; MYC.
NEUROD6 has its expression controlled by MYCN; MYOD1; NFIL3; NR3C1; PAX5; PAX8; POU1F1; POU2F1; POU3F1; SOX9; SREBF1; TAL1; TCF3; TCF4; TLX2; TRAF4.